# cytidine deaminase activity (GO:0004126)

Organism: Homo sapiens
Source: miEAA, GO Annotations indirect mature

microRNAs (176):
hsa-miR-7703, hsa-miR-497-5p, hsa-miR-454-3p, hsa-miR-6884-5p, hsa-let-7a-3p, hsa-miR-519d-5p, hsa-miR-149-3p, hsa-miR-122-5p, hsa-miR-7111-5p, hsa-miR-6086, hsa-miR-6744-3p, hsa-miR-212-5p, hsa-miR-4437, hsa-miR-766-3p, hsa-miR-1273h-5p, hsa-miR-6870-5p, hsa-miR-3689b-3p, hsa-miR-301b-3p, hsa-miR-504-3p, hsa-miR-3934-3p, hsa-miR-548ao-3p, hsa-miR-6873-3p, hsa-miR-6089, hsa-miR-124-3p, hsa-miR-3652,
hsa-miR-6081, hsa-miR-6832-5p, hsa-miR-4514, hsa-miR-6890-5p, hsa-miR-1306-5p, hsa-miR-5008-5p, hsa-miR-5186, hsa-miR-367-3p, hsa-miR-6838-5p, hsa-miR-1976, hsa-miR-3666, hsa-miR-4726-5p, hsa-miR-640, hsa-miR-130a-3p, hsa-miR-550b-2-5p, hsa-miR-1910-3p, hsa-miR-15b-5p, hsa-miR-6813-5p, hsa-miR-4692, hsa-miR-519c-3p, hsa-miR-4524a-3p, hsa-miR-6883-5p, hsa-miR-939-5p, hsa-miR-16-5p, hsa-miR-3674,
hsa-miR-193b-3p, hsa-miR-3667-5p, hsa-miR-4729, hsa-miR-32-5p, hsa-miR-483-5p, hsa-miR-34b-3p, hsa-miR-665, hsa-miR-6512-3p, hsa-miR-4433a-3p, hsa-miR-6500-3p, hsa-miR-143-5p, hsa-miR-6745, hsa-miR-4728-5p, hsa-miR-1227-3p, hsa-miR-25-3p, hsa-miR-5698, hsa-miR-7106-5p, hsa-miR-519b-3p, hsa-miR-1307-3p, hsa-miR-558, hsa-miR-424-5p, hsa-miR-195-5p, hsa-miR-383-3p, hsa-miR-4723-5p, hsa-miR-4284,
hsa-miR-4487, hsa-miR-6799-5p, hsa-miR-4768-3p, hsa-miR-4665-5p, hsa-miR-3122, hsa-miR-6785-5p, hsa-miR-5587-3p, hsa-miR-3658, hsa-miR-4329, hsa-miR-887-5p, hsa-miR-1275, hsa-miR-4673, hsa-miR-4640-5p, hsa-miR-6817-3p, hsa-miR-5584-3p, hsa-miR-130b-3p, hsa-miR-24-3p, hsa-miR-6849-3p, hsa-miR-5010-5p, hsa-miR-499a-5p, hsa-miR-6790-3p, hsa-miR-6513-5p, hsa-miR-103a-3p, hsa-miR-4325, hsa-miR-363-3p,
hsa-miR-6720-5p, hsa-miR-377-5p, hsa-miR-363-5p, hsa-miR-3675-5p, hsa-miR-4430, hsa-miR-655-5p, hsa-miR-30c-1-3p, hsa-miR-3664-3p, hsa-miR-6516-5p, hsa-miR-4283, hsa-miR-508-5p, hsa-miR-6821-3p, hsa-miR-208a-3p, hsa-miR-106a-3p, hsa-miR-208b-3p, hsa-miR-519a-3p, hsa-miR-3689c, hsa-miR-129-5p, hsa-miR-3913-5p, hsa-miR-5693, hsa-miR-4779, hsa-miR-625-5p, hsa-miR-4525, hsa-miR-7977, hsa-miR-92a-3p,
hsa-miR-6511a-5p, hsa-miR-6843-3p, hsa-miR-4645-5p, hsa-miR-4757-5p, hsa-miR-3184-5p, hsa-miR-4732-5p, hsa-miR-7157-5p, hsa-miR-4310, hsa-miR-6499-3p, hsa-miR-450a-1-3p, hsa-miR-6878-3p, hsa-miR-455-3p, hsa-miR-3160-3p, hsa-miR-30b-3p, hsa-miR-7110-3p, hsa-miR-30c-2-3p, hsa-miR-378a-5p, hsa-miR-6763-3p, hsa-miR-485-5p, hsa-miR-107, hsa-miR-335-5p, hsa-miR-3689a-3p, hsa-miR-4295, hsa-miR-15a-5p, hsa-miR-423-5p,
hsa-miR-4489, hsa-miR-4638-5p, hsa-miR-6788-5p, hsa-miR-6809-3p, hsa-miR-185-3p, hsa-miR-4753-3p, hsa-miR-148a-5p, hsa-miR-6780a-5p, hsa-miR-3621, hsa-miR-4707-5p, hsa-miR-6085, hsa-miR-4477a, hsa-miR-6779-5p, hsa-miR-301a-3p, hsa-miR-6744-5p, hsa-miR-4524b-3p, hsa-miR-4768-5p, hsa-miR-92b-3p, hsa-miR-1911-3p, hsa-miR-3165, hsa-miR-3135b, hsa-miR-3614-5p, hsa-miR-3145-5p, hsa-miR-6848-3p, hsa-miR-6833-3p,
hsa-miR-1343-5p
